Disease: syndactyly-telecanthus-anogenital and renal malformations syndrome
Species: Homo sapiens
Database: GenCC gene-disease validity submissions
Identifier: MONDO:0010408

Genes (1):
- CCNQ (cyclin Q): moderate (x-linked, ClinGen) PMID:18297069 PMID:27104747; strong (x-linked, Labcorp Genetics (formerly Invitae)) PMID:282330 PMID:282384; supportive (x-linked, Orphanet) PMID:18297069; definitive (x-linked, G2P) PMID:8818947 PMID:18297069; 1 more
